# ubiquitin-dependent glycoprotein ERAD pathway

Organism: Candida albicans SC5314
Source: Gene Ontology annotations
Aspect: biological process
Evidence codes: IEA electronic annotation

An ERAD pathway whereby endoplasmic reticulum (ER)-resident glycoproteins are targeted for degradation. Includes differential processing of the glycoprotein sugar chains, retrotranslocation to the cytosol and degradation by the ubiquitin-proteasome pathway. A glycoprotein is a compound in which a carbohydrate component is covalently bound to a protein component.

Genes annotated directly (1):
- MNS1 (mannosyl-oligosaccharide 1,2-alpha-mannosidase): acts upstream of or within, IEA

Identifier: GO:0097466
Synonyms: ER-associated glycoprotein degradation; glycoprotein ERAD; gpERAD
Parent terms: is a glycoprotein catabolic process; is a ERAD pathway; is a response to glycoprotein
